OLEANOLIC ACID BOSS
Homo sapiens, Enrichr library DSigDB

Set type: genes related to a drug: targets, kinase assay hits, perturbation signatures and literature links
Resource: http://tanlab.ucdenver.edu/DSigDB/DSigDBv1.0/

Genes (29):
- BCL2 (BCL2 apoptosis regulator)
- AKR1B10 (aldo-keto reductase family 1 member B10)
- SLC52A2 (solute carrier family 52 member 2)
- SLC7A1 (solute carrier family 7 member 1)
- TDP1 (tyrosyl-DNA phosphodiesterase 1)
- HEBP1 (heme binding protein 1)
- ABCA1 (ATP binding cassette subfamily A member 1)
- STAT3 (signal transducer and activator of transcription 3)
- GPX1 (glutathione peroxidase 1)
- PTPN1 (protein tyrosine phosphatase non-receptor type 1)
- IL6 (interleukin 6)
- CASP9 (caspase 9)
- INS (insulin)
- MAP4K2 (mitogen-activated protein kinase kinase kinase kinase 2)
- CYCS (cytochrome c, somatic)
- BBS9 (Bardet-Biedl syndrome 9)
- ISYNA1 (inositol-3-phosphate synthase 1)
- POLD4 (DNA polymerase delta 4, accessory subunit)
- EPHB2 (EPH receptor B2)
- NELFCD (negative elongation factor complex member C/D)
- HMOX1 (heme oxygenase 1)
- MTOR (mechanistic target of rapamycin kinase)
- CASP3 (caspase 3)
- IL27 (interleukin 27)
- IL10 (interleukin 10)
- SLC15A1 (solute carrier family 15 member 1)
- CDT1 (chromatin licensing and DNA replication factor 1)
- GSK3B (glycogen synthase kinase 3 beta)
- MMP1 (matrix metallopeptidase 1)
